# TSPEAR-AS1

Organism: Homo sapiens
Source: Enrichr library lncHUB lncRNA Co-Expression
Set type: genes whose expression correlates most with the named gene across public RNA-seq samples
Resource: https://amp.pharm.mssm.edu/lnchub/

Genes (100):
GRTP1, MEST, ZCCHC3, CCDC144NL, TCF7L1, MEX3A, CABLES2, VWCE, NXF2B, TTC31, MAGEA11, IGF2BP2, DCAF15, ZFHX4, PAQR9, MSI1, SARS2, F10, NXF2, FAM171A2, ZNF423, CHTF18, NTN3, SLC38A3, CHERP,
UCKL1, DCUN1D2, FZD2, C2orf68, PLEKHG2, KMT5C, TBC1D26, PRAMEF13, FBN3, SMLR1, ASXL1, ILF3, TMCO6, ADAMTS7, CAD, GALT, PCYT2, GTF2H4, SERPIND1, BRD4, DNMT3A, LRRC3, PRAMEF1, TRAIP, SETD1A,
COL25A1, DLX4, ZMYM3, FIGNL2, RNF26, GPC3, HMGA2, SKP2, CBX2, ZNF556, IGF2BP3, F2, MAGEA9B, MAGEA9, GREP1, CARM1, TSPEAR, LRFN1, NYNRIN, PRAMEF12, MST1, BAG6, LBX2, NPB, TROAP,
COL18A1, TONSL, ALG3, CHST13, AAAS, SLC19A1, ANKLE1, DHX34, RRP1B, ZBTB12, GALK1, XXYLT1, ISYNA1, MRGBP, PRR3, AKAP8L, MEN1, MLXIPL, MFAP2, MALSU1, ZNF512B, ZGPAT, ASGR1, PBX2, TGIF2
